GABA receptor complex
Mus musculus, Gene Ontology annotations

A protein complex which is capable of GABA receptor activity. Upon binding of gamma-aminobutyric acid (GABA) it transmits the signal from one side of the membrane to the other to initiate a change in cell activity. Major inhibitory receptor in vertebrate brain. Also found in other vertebrate tissues, invertebrates and possibly in plants. Effective benzodiazepine receptor.

Identifier: GO:1902710
Synonyms: gamma-aminobutyric acid receptor complex
Parent terms: is a signaling receptor complex
Child terms with annotated genes: GABA-A receptor complex (18); G protein-coupled GABA receptor complex (2)
Aspect: cellular component
Evidence codes: IEA electronic annotation; ISO sequence orthology

Genes annotated directly (5):
- Gabra1 (gamma-aminobutyric acid type A receptor subunit alpha 1): part of, ISO
- Gabbr2 (gamma-aminobutyric acid type B receptor subunit 2): part of, IEA; ISO
- Gabbr1 (gamma-aminobutyric acid type B receptor subunit 1): part of, ISO; IEA
- Gabrb2 (gamma-aminobutyric acid type A receptor subunit beta 2): part of, ISO
- Gabrg2 (gamma-aminobutyric acid type A receptor, subunit gamma 2): part of, ISO

Further genes annotated to more specific terms (15):
- Gabre (gamma-aminobutyric acid (GABA) A receptor, subunit epsilon)
- Gabrr2 (gamma-aminobutyric acid type A receptor subunit rho 2)
- Gabrg1 (gamma-aminobutyric acid type A receptor subunit gamma 1)
- Gabrp (gamma-aminobutyric acid type A receptor subunit pi)
- Gabrr1 (gamma-aminobutyric acid type A receptor subunit rho 1)
- Gabra5 (gamma-aminobutyric acid type A receptor subunit alpha 5)
- Gabra2 (gamma-aminobutyric acid type A receptor subunit alpha 2)
- Gabra3 (gamma-aminobutyric acid type A receptor subunit alpha 3)
- Gabra6 (gamma-aminobutyric acid type A receptor subunit alpha 6)
- Gabrb3 (GABRB3, gamma-aminobutyric acid type A receptor subunit beta 3)
- Gabrb1 (gamma-aminobutyric acid type A receptor subunit beta 1)
- Gabrg3 (gamma-aminobutyric acid type A receptor, subunit gamma 3)
- Gabra4 (gamma-aminobutyric acid type A receptor subunit alpha 4)
- Gabrd (gamma-aminobutyric acid (GABA) A receptor, subunit delta)
- Gabrq (gamma-aminobutyric acid type A receptor subunit theta)
